# negative regulation of axial mesodermal cell fate specification

Organism: Danio rerio
Source: Gene Ontology annotations
Aspect: biological process
Evidence codes: IMP mutant phenotype

Any process that stops, prevents, or reduces the frequency, rate or extent of axial mesoderm cell fate specification.

Genes annotated directly (1):
- vsx1 (visual system homeobox 1 homolog, chx10-like): acts upstream of or within, IMP PMID:24296303

Identifier: GO:0048329
Synonyms: down regulation of axial mesodermal cell fate specification; down-regulation of axial mesodermal cell fate specification; downregulation of axial mesodermal cell fate specification
Parent terms: is a negative regulation of mesodermal cell fate specification; is a regulation of axial mesodermal cell fate specification
Regulates: negatively regulates axial mesodermal cell fate specification
